response to bacterium
Mus musculus, Gene Ontology annotations

Any process that results in a change in state or activity of a cell or an organism (in terms of movement, secretion, enzyme production, gene expression, etc.) as a result of a stimulus from a bacterium.

Identifier: GO:0009617
Synonyms: response to bacteria
Parent terms: is a response to other organism
Child terms with annotated genes: response to molecule of bacterial origin (435); response to symbiotic bacterium (7); detection of bacterium (18); defense response to bacterium (393); response to Gram-positive bacterium (7); response to Gram-negative bacterium (2)
Aspect: biological process
Further genes annotated only to more specific terms: 691
Evidence codes: IBA biological aspect of ancestor; IDA direct assay; IEA electronic annotation; IEP expression pattern; IMP mutant phenotype; ISO sequence orthology

Genes annotated directly (233):
- 1810065E05Rik: acts upstream of or within, IEP PMID:23012479
- Abcd2: acts upstream of or within, IEP PMID:23012479
- Acod1: acts upstream of or within, IEP PMID:23012479
- Adamts9: acts upstream of or within, IEP PMID:23012479
- Adgrl2: acts upstream of or within, IEP PMID:23012479
- Adipoq: acts upstream of or within, IEP PMID:23012479
- Alpk1: acts upstream of or within, IEP PMID:23012479
- Amy1 (amylase 1, salivary): acts upstream of or within, IEP PMID:23012479
- Ang4: acts upstream of or within, IEP PMID:23012479
- B3galt5: acts upstream of or within, IEP PMID:23012479
- Bank1: acts upstream of or within, IEP PMID:23012479
- Bmp2: acts upstream of or within, IEP PMID:23012479
- Bnip3: acts upstream of or within, IEP PMID:23012479
- C3: acts upstream of or within, IEP PMID:23012479
- Ca3: acts upstream of or within, IEP PMID:23012479
- Ca5b: acts upstream of or within, IEP PMID:23012479
- Casp1: acts upstream of or within, IMP (occurs in intestine) PMID:24581500
- Cav1: involved in, IEA; ISO
- Ccdc186: acts upstream of or within, IEP PMID:23012479
- Ccdc80 (coiled-coil domain containing 80): acts upstream of or within, IEP PMID:23012479
- Ccl2: acts upstream of or within, IEP PMID:23012479
- Cd14: acts upstream of or within, IEP PMID:23012479 | involved in, IMP PMID:8612135
- Cd36 (CD36 molecule): acts upstream of or within, IEP PMID:23012479
- Cd47: acts upstream of or within, IMP PMID:10816079
- Cd52: acts upstream of or within, IEP PMID:23012479
- Cd79b: acts upstream of or within, IEP PMID:23012479
- Ceacam20: involved in, IEP PMID:25908210
- Cep192: acts upstream of or within, IEP PMID:23012479
- Ces1c: acts upstream of or within, IEP PMID:23012479
- Ces1g: acts upstream of or within, IEP PMID:23012479
- Cfd: acts upstream of or within, IEP PMID:23012479
- Cflar: acts upstream of or within, IEP PMID:23012479
- Chd7 (chromodomain helicase DNA binding protein 7): acts upstream of or within, IEP PMID:23012479
- Clps: acts upstream of or within, IEP PMID:23012479
- Coxfa4l3 (cytochrome c oxidase associated subunit FA4L3): acts upstream of or within, IEP PMID:23012479
- Cubn: acts upstream of or within, IEP PMID:23012479
- Cxcl10: acts upstream of or within, IEP PMID:23012479
- Cxcl9: acts upstream of or within, IEP PMID:23012479
- Cyp2b10: acts upstream of or within, IEP PMID:23012479
- Cyp2e1: acts upstream of or within, IEP PMID:23012479
- Cyp3a11: acts upstream of or within, IEP PMID:23012479
- Cyp3a25: acts upstream of or within, IEP PMID:23012479
- Cyp3a41a: acts upstream of or within, IEP PMID:23012479
- Defa39: acts upstream of or within, IEP PMID:23012479
- Defb1: involved in, IMP PMID:12010999; IEA; ISO
- Dgkb: acts upstream of or within, IEP PMID:23012479
- Dhx58 (DExH-box helicase 58): acts upstream of or within, IEP PMID:23012479
- Dmbt1: acts upstream of or within, IEP PMID:23012479
- Fabp4: acts upstream of or within, IEP PMID:23012479
- Fam20a: acts upstream of or within, IEP PMID:23012479
- Fcgr1: acts upstream of or within, IMP PMID:16836651
- Fcgr2b: acts upstream of or within, IMP PMID:12385742
- Fgf15: acts upstream of or within, IEP PMID:23012479
- Fkbp5: acts upstream of or within, IEP PMID:23012479
- Fuca2: involved in, IEA; ISO
- Gas2l3: acts upstream of or within, IEP PMID:23012479
- Gbp2: acts upstream of or within, IEP PMID:23012479
- Gbp5: acts upstream of or within, IEP PMID:23012479
- Gbp6: acts upstream of or within, IEP PMID:23012479
- Gdap10: acts upstream of or within, IEP PMID:23012479
- Gkn2: acts upstream of or within, IEP PMID:23012479
- Glycam1: acts upstream of or within, IEP PMID:23012479
- Gm22053: acts upstream of or within, IEP PMID:23012479
- Gm23054: acts upstream of or within, IEP PMID:23012479
- Gm24787: acts upstream of or within, IEP PMID:23012479
- Gm25038: acts upstream of or within, IEP PMID:23012479
- Gpc3: acts upstream of or within, IEP PMID:23012479
- Gpm6a: acts upstream of or within, IEP PMID:23012479
- Gsta1: acts upstream of or within, IEP PMID:23012479
- Gsta2: acts upstream of or within, IEP PMID:23012479
- Gstm3: acts upstream of or within, IEP PMID:23012479
- Gzma: acts upstream of or within, IEP PMID:23012479
- Hba-a1: acts upstream of or within, IEP PMID:23012479
- Herc6: acts upstream of or within, IEP PMID:23012479
- Hmcn1: acts upstream of or within, IEP PMID:23012479
- Hp: acts upstream of or within, IEP PMID:23012479 | involved in, IEA
- Ifi204 (interferon activated gene 204): acts upstream of or within, IEP PMID:23012479
- Ifi205 (interferon activated gene 205): acts upstream of or within, IEP PMID:23012479
- Ifi44: acts upstream of or within, IEP PMID:23012479
- Ifit1: acts upstream of or within, IEP PMID:23012479
- Ifit3 (interferon-induced protein with tetratricopeptide repeats 3): acts upstream of or within, IEP PMID:23012479
- Ighg2a: acts upstream of or within, IEP PMID:23012479
- Igkv2-137: acts upstream of or within, IEP PMID:23012479
- Igkv6-14: acts upstream of or within, IEP PMID:23012479
- Iigp1: acts upstream of or within, IEP PMID:23012479
- Ikzf3: acts upstream of or within, IEP PMID:23012479
- Irf3: acts upstream of or within, IDA PMID:15661922
- Irf8: acts upstream of or within, IMP PMID:9348310
- Irgm1: acts upstream of or within, IEP PMID:23012479
- Irgm2: acts upstream of or within, IEP PMID:23012479
- Isg15: acts upstream of or within, IEP PMID:23012479
- Klhl6: acts upstream of or within, IEP PMID:23012479
- Kyat1: acts upstream of or within, IEP PMID:23012479
- Lcn2 (lipocalin 2): acts upstream of or within, IEP PMID:23012479 | involved in, IEA
- Lpl: acts upstream of or within, IEP PMID:23012479
- Lrat: acts upstream of or within, IEP PMID:23012479
- Lrg1: acts upstream of or within, IEP PMID:23012479
- Lsm5: acts upstream of or within, IEP PMID:23012479
- Ly6a (lymphocyte antigen 6 family member A): acts upstream of or within, IEP PMID:23012479
- Ly6g6c: acts upstream of or within, IEP PMID:23012479
- Lypd8l: acts upstream of or within, IEP PMID:23012479
- Macrod2: acts upstream of or within, IEP PMID:23012479
- Mecom: acts upstream of or within, IMP PMID:17029558
- Mir103-1: acts upstream of or within, IEP PMID:24205035
- Mir103-2: acts upstream of or within, IEP PMID:24205035
- Mir106a: acts upstream of or within, IEP PMID:24205035
- Mir106b: acts upstream of or within, IEP PMID:24205035
- Mir107: acts upstream of or within, IEP PMID:24205035
- Mir10a: acts upstream of or within, IEP PMID:24205035
- Mir122: acts upstream of or within, IEP PMID:24205035
- Mir126a: acts upstream of or within, IEP PMID:24205035
- Mir133a-1: acts upstream of or within, IEP PMID:24205035
- Mir133a-2 (microRNA 133a-2): acts upstream of or within, IEP PMID:24205035
- Mir133b: acts upstream of or within, IEP PMID:24205035
- Mir140: acts upstream of or within, IEP PMID:24205035
- Mir144: acts upstream of or within, IEP PMID:24205035
- Mir148a: acts upstream of or within, IEP PMID:24205035
- Mir15a (microRNA 15a): acts upstream of or within, IEP PMID:24205035
- Mir15b: acts upstream of or within, IEP PMID:24205035
- Mir16-1: acts upstream of or within, IEP PMID:24205035
- Mir16-2: acts upstream of or within, IEP PMID:24205035
- Mir17: acts upstream of or within, IEP PMID:24205035
- Mir18: acts upstream of or within, IEP PMID:24205035
- Mir1899: acts upstream of or within, IEP PMID:24205035
- Mir192: acts upstream of or within, IEP PMID:23012479; IEP PMID:24205035
- Mir194-1: acts upstream of or within, IEP PMID:24205035
- Mir194-2: acts upstream of or within, IEP PMID:24205035
- Mir19b-1: acts upstream of or within, IEP PMID:24205035
- Mir19b-2: acts upstream of or within, IEP PMID:24205035
- Mir200b: acts upstream of or within, IEP PMID:23012479
- Mir200c: acts upstream of or within, IEP PMID:24205035
- Mir205: acts upstream of or within, IEP PMID:24205035
- Mir20a: acts upstream of or within, IEP PMID:24205035
- Mir215: acts upstream of or within, IEP PMID:23012479
- Mir21a: acts upstream of or within, IEP PMID:24205035
- Mir223: acts upstream of or within, IEP PMID:24205035
- Mir26a-1: acts upstream of or within, IEP PMID:24205035
- Mir26a-2: acts upstream of or within, IEP PMID:24205035
- Mir26b: acts upstream of or within, IEP PMID:24205035
- Mir27b: acts upstream of or within, IEP PMID:24205035
- Mir291b: acts upstream of or within, IEP PMID:24205035
- Mir301 (microRNA 301): acts upstream of or within, IEP PMID:24205035
- Mir30a: acts upstream of or within, IEP PMID:24205035
- Mir30b (microRNA 30b): acts upstream of or within, IEP PMID:24205035
- Mir30c-1: acts upstream of or within, IEP PMID:24205035
- Mir30c-2: acts upstream of or within, IEP PMID:24205035
- Mir30d: acts upstream of or within, IEP PMID:24205035
- Mir30e: acts upstream of or within, IEP PMID:24205035
- Mir331: acts upstream of or within, IEP PMID:24205035
- Mir345: acts upstream of or within, IEP PMID:24205035
- Mir350: acts upstream of or within, IEP PMID:24205035
- Mir374b (microRNA 374b): acts upstream of or within, IEP PMID:24205035
- Mir421: acts upstream of or within, IEP PMID:24205035 | involved in, IEA
- Mir451a: acts upstream of or within, IEP PMID:24205035
- Mir497: acts upstream of or within, IEP PMID:24205035
- Mir7-1: acts upstream of or within, IEP PMID:24205035
- Mir700: acts upstream of or within, IEP PMID:24205035
- Mir744: acts upstream of or within, IEP PMID:24205035
- Mirlet7a-1: acts upstream of or within, IEP PMID:24205035
- Mirlet7a-2: acts upstream of or within, IEP PMID:24205035
- Mirlet7b: acts upstream of or within, IEP PMID:24205035
- Mirlet7d: acts upstream of or within, IEP PMID:24205035
- Mirlet7i: acts upstream of or within, IEP PMID:24205035
- Mlh1: acts upstream of or within, IEP PMID:23012479
- Ms4a1: acts upstream of or within, IEP PMID:23012479
- Mt2: acts upstream of or within, IEP PMID:23012479
- Myo1f: acts upstream of or within, IEP PMID:23012479
- Naaladl2: acts upstream of or within, IEP PMID:23012479
- Ncf1: acts upstream of or within, IMP PMID:10678931
- Nexn: acts upstream of or within, IEP PMID:23012479
- Nfib: acts upstream of or within, IEP PMID:23012479
- Nlrc5: acts upstream of or within, IEP PMID:23012479
- Nlrp6: acts upstream of or within, IMP PMID:23075849; IMP PMID:23696660; IMP (occurs in intestine) PMID:24581500
- Nos2: acts upstream of or within, IEP PMID:23012479
- Oas2: acts upstream of or within, IEP PMID:23012479
- Ociad2: acts upstream of or within, IEP PMID:23012479
- P2rx7: acts upstream of or within, IMP PMID:10395640
- Pck1: acts upstream of or within, IEP PMID:23012479
- Penk: acts upstream of or within, IEP PMID:23012479
- Pglyrp1: acts upstream of or within, IEP PMID:23012479
- Plaat3: acts upstream of or within, IEP PMID:23012479
- Pmp22: acts upstream of or within, IEP PMID:23012479
- Pnliprp2: acts upstream of or within, IEP PMID:23012479
- Ppm1d: acts upstream of or within, IMP PMID:11809801
- Ppnr: acts upstream of or within, IEP PMID:23012479
- Prlr: acts upstream of or within, IEP PMID:23012479
- Psmb9: acts upstream of or within, IEP PMID:23012479
- Pycard: acts upstream of or within, IMP (occurs in myelinating glial cell) PMID:24581500
- Pygl: acts upstream of or within, IEP PMID:23012479
- Reg3b (regenerating islet-derived 3 beta): acts upstream of or within, IEP PMID:23012479
- Reg3g: acts upstream of or within, IEP PMID:23012479
- Reg4: acts upstream of or within, IEP PMID:23012479
- Rela: acts upstream of or within, IDA PMID:15661922
- Resf1 (retroelement silencing factor 1): acts upstream of or within, IEP PMID:23012479
- Retnlb: acts upstream of or within, IEP PMID:23012479
- Rgs1: acts upstream of or within, IEP PMID:23012479
- Rnase1: acts upstream of or within, IEP PMID:23012479
- Rnf5: acts upstream of or within, IMP PMID:23093945
- Saa1: acts upstream of or within, IEP PMID:23012479
- Saa3: acts upstream of or within, IEP PMID:23012479
- Scd1: acts upstream of or within, IEP PMID:23012479
- Scn7a (sodium channel, voltage-gated, type VII, alpha): acts upstream of or within, IEP PMID:23012479
- Serpina3f: acts upstream of or within, IEP PMID:23012479
- Serpina3n: acts upstream of or within, IEP PMID:23012479
- Slc10a2: acts upstream of or within, IEP PMID:23012479
- Slc11a1: acts upstream of or within, IMP PMID:8490962 | involved in, IEA; ISO
- Slc17a5: acts upstream of or within, IEP PMID:23012479
- Slfn2: acts upstream of or within, IEP PMID:23012479
- Slfn4: acts upstream of or within, IEP PMID:23012479
- Sp110: acts upstream of or within, IDA PMID:15815631; IEP PMID:23012479
- St13: acts upstream of or within, IEP PMID:23012479
- Stap1: acts upstream of or within, IEP PMID:23012479
- Stat1: acts upstream of or within, IDA PMID:15661922
- Stox2: acts upstream of or within, IEP PMID:23012479
- Tent5a: acts upstream of or within, IEP PMID:23012479
- Tgtp1: acts upstream of or within, IEP PMID:23012479
- Thrsp: acts upstream of or within, IEP PMID:23012479
- Tirap: acts upstream of or within, ISO PMID:11544529
- Tlr11 (toll-like receptor 11): acts upstream of or within, IMP PMID:15001781
- Tlr2: acts upstream of or within, IMP PMID:17114491
- Tlr4: acts upstream of or within, IMP PMID:11294571
- Tmem229b: acts upstream of or within, IEP PMID:23012479
- Tmem255a: acts upstream of or within, IEP PMID:23012479
- Tnnt2: acts upstream of or within, IEP PMID:23012479
- Trdn: acts upstream of or within, IEP PMID:23012479
- Trf: acts upstream of or within, IEP PMID:23012479
- Trim30a: acts upstream of or within, IEP PMID:23012479
- Upk1b: acts upstream of or within, IEP PMID:23012479
- Usp18: acts upstream of or within, IEP PMID:23012479
- Vegfd: acts upstream of or within, IEP PMID:23012479
- Vil1: involved in, IEA; ISO
- Wasl: acts upstream of or within, IMP PMID:11559594
- Zfp983: acts upstream of or within, IEP PMID:23012479

Genes annotated directly: involved in, IEA (4):
- Adipor2 (adiponectin receptor 2)
- Casp7 (caspase 7)
- Hmgcs2 (3-hydroxy-3-methylglutaryl-Coenzyme A synthase 2)
- Il27 (interleukin 27)

Genes annotated directly: involved in, ISO (4):
- Adh7 (alcohol dehydrogenase 7 (class IV), mu or sigma polypeptide)
- Rab29 (RAB29, member RAS oncogene family)
- Rab7 (RAB7, member RAS oncogene family)
- Snx3 (sorting nexin 3)

Genes annotated directly: involved in, IBA (14):
Trav5-4, Trav21-dv12, Trav5-1, Trav8d-1, Tcra, Cfb, Trav8n-2, Trav10n, C2, Trav3-1, Trav8d-2, Trav8-1, Trav3-4, Trav2
